# PUQUITINIB

Organism: Homo sapiens
Source: DGIdb

Targets (11):
- PIK3R2 (phosphoinositide-3-kinase regulatory subunit 2): inhibitor; ChEMBL
- PIK3CG (phosphatidylinositol-4,5-bisphosphate 3-kinase catalytic subunit gamma): inhibitor; ChEMBL, GuideToPharmacology
- EGFR (epidermal growth factor receptor): inhibitor; ChEMBL
- PIK3R1 (phosphoinositide-3-kinase regulatory subunit 1): inhibitor; ChEMBL
- PIK3CB (phosphatidylinositol-4,5-bisphosphate 3-kinase catalytic subunit beta): inhibitor; ChEMBL, GuideToPharmacology
- PIK3R3 (phosphoinositide-3-kinase regulatory subunit 3): inhibitor; ChEMBL
- PDGFRB (platelet derived growth factor receptor beta): inhibitor; ChEMBL
- PIK3CA (phosphatidylinositol-4,5-bisphosphate 3-kinase catalytic subunit alpha): inhibitor; ChEMBL, GuideToPharmacology
- KDR (kinase insert domain receptor): inhibitor; ChEMBL
- PIK3CD (phosphatidylinositol-4,5-bisphosphate 3-kinase catalytic subunit delta): inhibitor; ChEMBL, GuideToPharmacology
- PIK3R5 (phosphoinositide-3-kinase regulatory subunit 5): inhibitor; ChEMBL
